Organism: Homo sapiens
Source: Harmonizome dataset GO Biological Process Annotations 2025
Set type: biological process
Association: gene-biological process associations from curated gene annotations
Measurement: association by literature curation

Genes (7):
- PLIN2 (perilipin 2)
- APOC4 (apolipoprotein C4)
- PNPLA2 (patatin like domain 2, triacylglycerol lipase)
- PLIN5 (perilipin 5)
- TREM2 (triggering receptor expressed on myeloid cells 2)
- PLIN3 (perilipin 3)
- ABHD5 (abhydrolase domain containing 5, lysophosphatidic acid acyltransferase)

Set: regulation of triglyceride storage
Link: http://amigo.geneontology.org/amigo/term/GO:0010889
